# oxidized DNA binding

Organism: Macaca mulatta
Source: Gene Ontology annotations
Aspect: molecular function
Evidence codes: IEA electronic annotation

Binding to a DNA region containing an oxidized residue.

Genes annotated directly (1):
- XRCC1 (X-ray repair cross complementing 1): enables, IEA

Further genes annotated to more specific terms (8):
MSH2 OGG1 RPS3 WRN BLM POT1 MSH6 MUTYH

Identifier: GO:0032356
Synonyms: oxidised DNA binding
Parent terms: is a damaged DNA binding
Child terms with annotated genes: oxidized purine DNA binding (8); oxidized pyrimidine DNA binding (1)
